Relations of Homo sapiens MMP12 in curated interaction databases, through Pathway Commons

MMP12 interacts with APP (BioGRID) [PMID 21832049]; ELN (IntAct) [PMID 20345904]; F12 (HPRD) [PMID 10930399]; HNRNPC (IntAct/BioGRID) [PMID 30021884]; LPA (HPRD) [PMID 10187779]; PLAUR (HPRD) [PMID 12195704]; SARAF (BioGRID) [PMID 33961781]; TFPI (HPRD) [PMID 10859319].